# Aneurysm of aortic arch

Organism: Homo sapiens
Source: DisGeNET, all sources
Class: Disease or Syndrome

Score 0.1 to 0.3 (20):
RERE, NKX2-5, ELN, GABRD, GTF2I, KCNH1, LIMK1, SMAD6, NOTCH1, RFC2, SKI, CLIP2, KCNAB2, BAZ1B, GTF2IRD1, SEMA3E, TBL2, CHD7, PRDM16, GATA5

UMLS: C0856748
